hsa-miR-101-3p (part 3 of 3)
Homo sapiens, DIANA-TarBase v9

Targets supported by HITS-CLIP, PAR-CLIP, continued:
TBK1, RNMT, RGL1, VEZT, ZNF484, SMAD2, COPZ1, ITGA8, PCNX3, USP31, RNF149, MORC3, ULK1, SESN3, MANF, NUDCD2, PAK2, CNEP1R1, KDM7A, PRRC2A, CD164, PSME3, RGMA, SCN2A, CNOT7,
CAND1, FOXF1, IPMK, OTUD7B, FRYL, CHMP2B, STAU1, SHPRH, HNRNPA0, SELENOF, SACM1L, FHL1, TM2D2, VANGL1, RNF41, PPP1R2, LHFPL2, ARHGAP23, SPCS3, PIP5K1A, IREB2, RAB8B, ELL2, MCUR1, ICE2,
WDFY3, PITPNA, TMCC1, WNK1, SPEN, EIF1AD, SPECC1, SCAMP3, CPEB2, H3C1, PRPF4, AP1S2, NEK4, FUBP3, PDE4B, PDK3, GRIN2D, NUDT16, GPD2, SAV1, SNX19, PRR3, CHTF8, GPC1, INTU,
SLC12A6, NT5DC1, VPS13A, ASXL2, ASNS, BAG5, GAB2, PLXNA1, NUP155, ADNP, GIT2, SCYL2, ATP2B1, ZBTB7A, ABHD17B, API5, XPOT, ATM, SEPTIN2, PSMC3IP, IBTK, KLHL24, DOCK3, MTA2, MBD6,
URB2, COA7, VKORC1L1, NIPBL, JAK2, LEMD2, MRPL9, ARIH1, RIC1, RBSN, FNBP1, MATCAP2, SPRTN, PIK3C2B, TNFRSF21, SIKE1, BTG1, PDXK, HSPD1, PSMD2, PCNP, NCOA3, UBE2Z, ARMC1, NDUFAF6,
IER3, EXOC5, FBXW5, PHIP, AVPI1, MTF1, RAB14, GXYLT1, LARS1, RNF19A, CDH1, NPM1, EDEM3, ZFP82, MBNL3, TP53BP1, NNT, PSMB2, KDM5A, STT3B, PIAS1, DSEL, STAT3, AGFG1, TSC22D2,
PRKACB, ZSWIM6, PPP1R10, SLC45A4, PITPNB, YY1, MSI2, FAM43A, CALM1, TRMT10C, GOLGA4, ARPP19, XPO4, THUMPD3, QKI, SYNGAP1, SPTSSA, CTDSPL2, PGRMC2, LIMA1, SOBP, ATP6AP2, SMIM13, PIM2, FZD10,
R3HDM1, SEC62, SLC25A13, LNX2, UNC45A, CXCL8, CSDE1, EFCAB14, STARD3NL, LPCAT3, SPIN4, RAD54L2, SHLD3, EML5, VMA21, OGT, GARRE1, ST6GALNAC3, SYBU, AGO3, RTN3, SDE2, SCAF4, CS, MEGF8,
TSPAN15, NECAB1, SLC35A5, SNRNP48, MARCKS, HACD3, STRN, FLNA, TTL, ACBD6, CTNNB1, COQ10B, ASCC3, POLE3, OXR1, PIGO, TMEM185B, PLEKHA8, MPDU1, LMO3, LIN7C, DCAF12, OSBPL10, FRAS1, KIF23,
LSM14B, RALGAPB, ONECUT2, PSEN1, PLXNB2, RBMS2, AEN, ACVR2A, TEAD3, TBC1D14, SKI, FOXO1, MAD2L2, SETD1B, TET3, ACBD3, EIF4A2, ENSG00000263020, RNF13, MTX3, NDC1, ABI1, MAP3K7, ATP5F1A, AXIN2,
ACSL3, RRAGD, BRD8, GNA13, SEPTIN11, U2AF2, DYNLL2, HSPA1B, UBR4, RMND5B, TOMM20, ZNF639, CD44, NR2C2, PDS5A, TAOK1, KITLG, PTGFRN, ZDHHC18, NAT10, DGKH, ERGIC2, PCDHA10, PGM3, CHEK1,
TPI1, SMARCA2, OTULIN, TMED8, SNUPN, DCP2, EXOSC6, SLAIN2, PRR11, CACUL1, SLC11A2, EIF2S3, NAP1L4, ARHGAP5, UPRT, ELL, FGF2, MARK2, HSD11B2, DR1, POLR3C, NEMP2, TRERF1, EEF1AKMT2, PPP2R1B,
HIVEP1, FBXO28, LDB1, NOC3L, TMEM97, RBM27, TP53INP1, RIOK2, TNFSF12-TNFSF13, MTNAP1, BRD4, NOP9, PITRM1, SNAP47, MBNL2, BCL11A, TSC22D1, TMEM41B, ANP32E, ETV5, EP300, NACC1, ETS2, BTG3, BRWD1,
ANKRD50, LMNB2, SPPL3, BICD1, ZMYM6, APP, PABPN1, USP11, UBE2J1, MACF1, CENPF, POLR2H, BICRA, KLHL11, PTBP1, LIMCH1, PIP4P1, KIDINS220, RLF, OGA, PCM1, ZNF595, ZMYM2, XBP1, DOLK,
ACAP2, ZNF618, CNOT9, CERK, ATPSCKMT, NUMA1, PITPNM2, IMMT, DDHD2, ANKRD28, CDC42SE2, LRP6, SMARCA4, SMAP1, ACVR1B, MSANTD7, NR2F6, MTCL2, ZNF638, ITGB8, FRMD6, ZFAND5, TRIM23, FAM13B, PIK3R1,
TULP4, TES, RABEP1, RINT1, PCIF1, AQR, CLSTN1, CEP350, PSMC5, RAMAC, F2RL1, NCKAP1, DIDO1, CCT2, FAM199X, EDC3, TNPO3, EXTL3, SLC6A11, ERH, FUT9, JARID2, TOB2, KAT2B, TFRC,
G3BP1, PMAIP1, GTF2A1, ARID2, AGL, EIF4G1, SAMTOR, GTF3C4, LDLR, SLC19A2, ZC3H14, STRAP, PTPN1, VPS33A, NSUN2, PAFAH1B1, SDCBP, RNPS1, CDH8, C21orf91, DTX4, SMC3, ZBTB34, HSP90AA1, PVR,
EBPL, RNF216, BCAR3, ZNF471, RB1CC1, CHEK2, IRS1, GCN1, FUBP1, PCDH9, CCSER2, SAP30L, HECTD4, KBTBD2, ZNF654, APEX1, UCHL5, HECTD2, MAP4K3, FAM135A, NUP210, GNAI1, PRP4K, USP1, NSA2,
LOC112694756, ABCA1, MAP1B, GPNMB, DYNC1LI2, REPIN1, CDK18, TMEM11, ZNF737, UBE4A, ADRB1, HECTD1, TSPYL1, ESCO1, PPIF, RBBP9, CCDC126, CRIM1, CLPTM1, RPS20, USP47, EIF2AK4, XPNPEP1, DEK, DSP,
WWC3, NAA30, LPGAT1, CIAO2A, RBBP5, ZBTB39, ROBO4, ZBTB7B, ALDH3A2, EML4, TOP1, RLIM, TERF2IP, PGAP4, COPS7B, MYH9, RBMS1, RAD23B, SMG8, TARDBP, STRN3, BUB3, RBM47, CSE1L, BCL2L11,
DDX3Y, FAM222B, PRDM2, PSAP, CPSF2, DLGAP1, REV3L, DMXL2, LTA4H, AGO2, SKIL, F3, RNF170, SCG5, GRK3, RELA, KMT2A, SLC38A1, FOSL2, FUNDC1, RUNX1T1, WARS2, PRR14L, GJA1, SKP2,
CBFA2T2, BOD1, ABCF2, HNRNPH3, PRKAR1A, ATF2, POLG, MDM4, ATG9A, PTPA, TFAP2A, CSRNP2, HNRNPUL1, CBX4, UPF2, MYO9A, RSBN1L, DDX41, EPS15, SAP18, LRP10, RBM33, RICTOR, FHIP2A, RGS16,
ADAM10, HYOU1, AFDN, REL, TLN1, KLF6, TRIM41, DIP2A, DAZAP2, CLK1, TBC1D12, SLC16A1, NR4A3, BCL6, FOXK1, BAG6, RHOBTB1, SENP5, PRPF19, EIF2A, ZC3H13, RGS2, MLLT6, NRP1, GRIN2B,
NOP2, ZFHX4, SUCLG1, SETX, STIL, LTV1, TMEM106B

Targets supported by HITS-CLIP, PAR-CLIP, RNA-Seq (65):
- MAML3 (mastermind like transcriptional coactivator 3)
- RC3H2 (ring finger and CCCH-type domains 2)
- PIKFYVE (phosphoinositide kinase, FYVE-type zinc finger containing)
- SYT7 (synaptotagmin 7)
- CLMN (calmin)
- PTPN14 (protein tyrosine phosphatase non-receptor type 14)
- NAV2 (neuron navigator 2)
- FOXP1 (forkhead box P1)
- PRKAA1 (protein kinase AMP-activated catalytic subunit alpha 1)
- CDYL (chromodomain Y like)
- ZBTB20 (zinc finger and BTB domain containing 20)
- ERLIN2 (ER lipid raft associated 2)
- UBE2A (ubiquitin conjugating enzyme E2 A)
- SYNE1 (spectrin repeat containing nuclear envelope protein 1)
- NETO2 (neuropilin and tolloid like 2)
- RAB1A (RAB1A, member RAS oncogene family)
- MT-CO1 (mitochondrially encoded cytochrome c oxidase I)
- PKIA (cAMP-dependent protein kinase inhibitor alpha)
- TGFBR1 (transforming growth factor beta receptor 1)
- ATL3 (atlastin GTPase 3)
- TBC1D9 (TBC1 domain family member 9)
- EMP2 (epithelial membrane protein 2)
- DCUN1D3 (defective in cullin neddylation 1 domain containing 3)
- SMARCD1 (SWI/SNF related BAF chromatin remodeling complex subunit D1)
- NACC2 (NACC family member 2)
- CERS6 (ceramide synthase 6)
- PLEKHO2 (pleckstrin homology domain containing O2)
- MAST4 (microtubule associated serine/threonine kinase family member 4)
- STX6 (syntaxin 6)
- RAP2C (RAP2C, member of RAS oncogene family)
- TINAGL1 (tubulointerstitial nephritis antigen like 1)
- MAP3K3 (mitogen-activated protein kinase kinase kinase 3)
- SGK1 (serum/glucocorticoid regulated kinase 1)
- UHMK1 (U2AF homology motif kinase 1)
- CARNMT1 (carnosine N-methyltransferase 1)
- SLC1A1 (solute carrier family 1 member 1)
- ZNF451 (zinc finger protein 451)
- PMP22 (peripheral myelin protein 22)
- SPRY4 (sprouty RTK signaling antagonist 4)
- CBL (Cbl proto-oncogene)
- TMEM9B (TMEM9 domain family member B)
- SERP1 (stress associated endoplasmic reticulum protein 1)
- PCDH1 (protocadherin 1)
- EMP1 (epithelial membrane protein 1)
- DENR (density regulated re-initiation and release factor)
- NAPG (NSF attachment protein gamma)
- SPRED1 (sprouty related EVH1 domain containing 1)
- BICD2 (BICD cargo adaptor 2)
- SMURF2 (SMAD specific E3 ubiquitin protein ligase 2)
- DIP2B (DIP2 acetate--CoA ligase B (putative))
- SIX4 (SIX homeobox 4)
- RANBP9 (RAN binding protein 9)
- MBOAT7 (membrane bound acylglycerophosphatidylinositol O-acyltransferase MBOAT7)
- H2AZ2 (H2A.Z variant histone 2)
- UBR7 (ubiquitin protein ligase E3 component n-recognin 7)
- MET (MET proto-oncogene, receptor tyrosine kinase)
- SLC39A6 (solute carrier family 39 member 6)
- BCL10 (BCL10 immune signaling adaptor)
- PET117 (PET117 cytochrome c oxidase chaperone)
- OGDH (oxoglutarate dehydrogenase)
- DIAPH1 (diaphanous related formin 1)
- CAMTA1 (calmodulin binding transcription activator 1)
- CSRP2 (cysteine and glycine rich protein 2)
- HSPG2 (heparan sulfate proteoglycan 2)
- ADGRG1 (adhesion G protein-coupled receptor G1)

Targets supported by HITS-CLIP, PAR-CLIP, RNA-Seq, qCLASH (3):
- DCBLD2 (discoidin, CUB and LCCL domain containing 2)
- TRIB1 (tribbles pseudokinase 1)
- TDG (thymine DNA glycosylase)

Targets supported by HITS-CLIP, PAR-CLIP, qCLASH (44):
- CBLL1 (Cbl proto-oncogene like 1)
- FOS (Fos proto-oncogene, AP-1 transcription factor subunit)
- YAP1 (Yes1 associated transcriptional regulator)
- POLR1B (RNA polymerase I subunit B)
- PHC3 (polyhomeotic homolog 3)
- PHLDA1 (pleckstrin homology like domain family A member 1)
- STC2 (stanniocalcin 2)
- ADAMTS3 (ADAM metallopeptidase with thrombospondin type 1 motif 3)
- TOR1B (torsin family 1 member B)
- NF1 (neurofibromin 1)
- SCD (stearoyl-CoA desaturase)
- TNKS2 (tankyrase 2)
- ARID5B (AT-rich interaction domain 5B)
- SFT2D2 (SFT2 domain containing 2)
- SNX27 (sorting nexin 27)
- STARD7 (StAR related lipid transfer domain containing 7)
- BICC1 (BicC family RNA binding protein 1)
- MYO10 (myosin X)
- NRAS (NRAS proto-oncogene, GTPase)
- MAP3K5 (mitogen-activated protein kinase kinase kinase 5)
- MGAT4A (alpha-1,3-mannosyl-glycoprotein 4-beta-N-acetylglucosaminyltransferase A)
- LONP2 (lon peptidase 2, peroxisomal)
- POLR2I (RNA polymerase II subunit I)
- UGGT1 (UDP-glucose glycoprotein glucosyltransferase 1)
- TNRC18 (trinucleotide repeat containing 18)
- ENTPD7 (ectonucleoside triphosphate diphosphohydrolase 7)
- NAA25 (N-alpha-acetyltransferase 25, NatB auxiliary subunit)
- GORASP2 (golgi reassembly stacking protein 2)
- PABPC1 (poly(A) binding protein cytoplasmic 1)
- RPL7L1 (ribosomal protein L7 like 1)
- KPNA3 (karyopherin subunit alpha 3)
- TOP2B (DNA topoisomerase II beta)
- TMF1 (TATA element modulatory factor 1)
- RWDD1 (RWD domain containing 1)
- CCNT1 (cyclin T1)
- PPP2CB (protein phosphatase 2 catalytic subunit beta)
- KIF3A (kinesin family member 3A)
- SELENOT (selenoprotein T)
- MAP3K9 (mitogen-activated protein kinase kinase kinase 9)
- SF3B1 (splicing factor 3b subunit 1)
- HMGA2 (high mobility group AT-hook 2)
- NPNT (nephronectin)
- SLC35F5 (solute carrier family 35 member F5)
- ZNF367 (zinc finger protein 367)

Targets supported by HITS-CLIP, RNA-Seq (62):
ABCC3 ABHD3 ABLIM3 AHRR ANKRD44 ARHGEF6 ATOSB BMAL2 C12orf56 CAMK2B CHD5 CYRIA DENND1A DOCK9 E2F7 ELMOD1 FAM114A1 GID4 GPAT3 GRB10 HHEX HPCAL1 HS6ST3 HTRA3 ICMT
IL17RD ITGA6 KCNN3 KIAA0040 KIF3C LONRF3 LRRFIP2 MAGI1 MARCKSL1 MMP15 MORN4 NLK NSG1 NUDT11 PIP4P2 PLAT PLEKHA7 POPDC3 PPARA PWWP3B PYGB RIN2 RXRB SASH1 SH3TC2
SLC45A3 SPTB ST3GAL6 TIMP3 TIPARP TMEM50B TSPAN14 TUBB3 UBE2F VAT1L XIRP2 ZNF804A

Targets supported by HITS-CLIP, RNA-Seq, qCLASH (1):
ITGA2

Targets supported by HITS-CLIP, qCLASH (15):
- ZFP36 (ZFP36 zinc finger CCCH-type)
- MYC (MYC proto-oncogene, bHLH transcription factor)
- TUBA1B (tubulin alpha 1b)
- MYLIP (myosin regulatory light chain interacting protein)
- GTF2I (general transcription factor IIi)
- AGPS (alkylglycerone phosphate synthase)
- ZNF302 (zinc finger protein 302)
- ENSG00000286239
- LRBA (LPS responsive beige-like anchor protein)
- MICAL2 (microtubule associated monooxygenase, calponin and LIM domain containing 2)
- PRKCE (protein kinase C epsilon)
- TXNIP (thioredoxin interacting protein)
- RAD51C (RAD51 paralog C)
- COL4A1 (collagen type IV alpha 1 chain)
- FZD1 (frizzled class receptor 1)

Targets supported by Luciferase Reporter Assay (1):
- EDN1 (endothelin 1)

Targets supported by Luciferase Reporter Assay, Microarrays, PAR-CLIP, Western Blot, qPCR (1):
STMN1

Targets supported by Microarrays (276):
AARS1, ACKR3, ACOT1, ACRBP, ADGRA2, ADRA1B, ADTRP, AKR1A1, ALDH1L2, ALOX5AP, ALPK2, ANKFN1, ANKRD13A, ANKRD34A, ANKS3, ARL1, ASIC3, ATP6V1E2, ATP8B2, ATRAID, B9D1, BABAM2, BCDIN3D, BEX2, BEX4,
C19orf44, C2orf68, C3orf18, C4B, C5orf46, C6orf15, CA11, CADM3, CARD10, CBS, CCER2, CCL27, CD163L1, CDC42EP1, CDK5RAP3, CHST4, CLEC18B, CLTCL1, CNIH3, CNKSR1, CNN1, CNPY3, COQ2, CPT1B, CPT1C,
CSF2RA, CSRP3, CSTA, CT83, CTF1, CUEDC1, CYB561D1, CYTL1, DBN1, DCAF17, DEPP1, DHFR2, DNAH11, DQX1, DRD5, EDN2, EFEMP2, EGR2, ENO3, ENTREP2, ESS2, F2RL2, FAM218A, FBXL22, FBXW8,
FGF21, FGFBP3, FHL3, FKBP10, FOXD4, FOXS1, FREY1, FUT1, FZD2, G6PC3, GABRA5, GALNT16, GLI1, GP6, GTSF1, GXYLT2, HEMK2, HILPDA, HORMAD1, HOXB9, HPS4, HRK, HSD17B8, HSF2BP, HSP90B1,
IFT122, IGSF5, IGSF9, INHBE, INPP5K, INSL4, ITIH4, KCNAB3, KCNJ5-AS1, KCNN4, KIRREL3, KLK6, KLKB1, KRTAP4-11, LAG3, LCTL, LIMS2, LIN28B, LMCD1, LONP1, LOXL1, LOXL4, LRRC20, LRRC24, LRRC32,
LRRC71, LTF, LYPD1, LZTS3, MAMDC4, MAOA, MAST1, MC1R, MCAM, MCCC2, MEAK7, MFAP4, MFNG, MIF4GD, MIIP, MMAB, MYEOV, MYH3, MYL2, NACA, NACA2, NAT14, NCOR2, NCSTN, NFE2,
NOX4, NPPB, NUAK2, NUDT13, OARD1, ODAD4, OLFML3, OR7E24, OR7G1, ORAI2, OSCP1, PABPC1L, PACS2, PAQR6, PBX2, PCCB, PDGFRB, PDLIM4, PHGDH, PIGX, PIP5KL1, PKP2, PLAC1, POFUT2, POLI,
POU2AF3, PPOX, PPP1R11, PPP1R3E, PPP2R3B, PRAF2, PRRT2, PSORS1C1, PSPH, PTPN7, PTPRCAP, PYROXD2, RAB30, RAB36, RAB7B, RABIF, RAMP1, RASL10A, RBM3, RDH5, REXO5, RFPL4A, RFX2, RSAD1, RTL8B,
S100P, SACK1E, SAPCD1, SCMH1, SDC4, SDSL, SERPINE1, SERPINF1, SFN, SH2D5, SIL1, SLC1A4, SLC22A1, SLC25A41, SLC26A10P, SLC36A1, SLC50A1, SLC6A16, SLC75A1, SMCO4, SMN1, SORT1, SP140, SPACA9, SPIB,
SPOCD1, SPOCK1, ST6GALNAC6, STK16, SUN3, SURF6, TAGLN, TCEA3, TCTN1, TENM2, TENT5B, THEM4, TIGD1, TMEM100, TMEM129, TMEM143, TMEM190, TMEM68, TMEM86B, TMEM88, TMPRSS4, TNFRSF9, TNNT2, TPM1, TRIM65,
TRIM66, TRPM2, TSPAN5, TUBB2B, TUFT1, TXNDC17, UBAC2, UBE2E2, UBTF, UCN, UPF3A, VCF2, VGF, WDR5, WNT10A, WNT6, XPA, YARS1, YKT6, ZFP41, ZNF283, ZNF341, ZNF395, ZNF473, ZNF512B,
ZSWIM9

Targets supported by Microarrays, PAR-CLIP (59):
AAGAB, ALG3, ANO2, ARHGAP1, ARHGEF17, BLTP3A, CELSR3, CMC2, CTIF, DCAF16, DIPK2A, DUS2, EGR1, ERP29, EXPH5, FADS3, FJX1, H4C11, HDHD5, HMG20A, HMGCR, IFT88, ITGA3, LIF, LIMD2,
LYSET, MAK16, MARS1, MESD, NF2, NOTCH4, PDP1, PFN2, PLPP6, POLR3K, PPME1, PPP1R16A, PPP1R27, PYCR1, R3HDM2, RBM15B, RTL10, SCARB2, SLC1A5, SLC25A34, SLC3A2, SLC7A5, SPTLC2, STAMBPL1, TEDC2,
TRAPPC4, TRIM25, TRIM6, TSC22D3, TSHZ3, TUSC2, TXNDC15, VOPP1, ZNF706

Targets supported by Microarrays, PAR-CLIP, RNA-Seq (6):
- C1orf52 (chromosome 1 open reading frame 52)
- DAP (death associated protein)
- MTMR2 (myotubularin related protein 2)
- SGPL1 (sphingosine-1-phosphate lyase 1)
- SINHCAF (SIN3-HDAC complex associated factor)
- TMEM39B (transmembrane protein 39B)

Targets supported by Microarrays, RNA-Seq (10):
UNG EPHB2 EEPD1 ERICH2 INHBA HOMER3 FAM3C IL11 RAB15 KIAA1191

Targets supported by Microarrays, qCLASH (2):
TRNAU1AP, GNG10

Targets supported by PAR-CLIP (1116):
IFNGR2, PCDH10, LPIN1, MAP3K14, TLE5, CTSB, AP5B1, SESN2, PLK1, MRPS7, SMURF1, CXCL6, ZNF350, LIN9, ANXA5, SELENOI, BYSL, GPANK1, KLK3, TBC1D10B, TAF1, THRA, POSTN, SLC22A23, TSLIG3B,
H3-3B, JPT1, RAB3A, TMEM117, PTPN3, DOCK1, FOXD1, CLUH, ESPL1, MRPL3, DNAJB4, RBAK, CCDC85C, ABHD18, NKIRAS2, SLC52A2, GNPDA2, RFC3, ACTN4, DDX3X, TPR, HIST2H2AA3, ANP32B, GPC4, LRP5L,
ANKRD40, PLS3, FAM120AOS, LYRM2, HNRNPU, NIP7, ZBTB22, PNPLA2, PI3, PPHLN1, ATF6, CFAP68, BLCAP, FAS, COL9A2, GPATCH4, DAXX, C19orf25, PIGB, ZDHHC9, NLRP9, LUC7L2, RPL18, TMEM107, TMEM192,
TRIM56, FLT1, ZMYND19, GLMP, GPR174, PRKG1, GPATCH2, EXOSC7, SERINC3, DERA, ZNF142, KIFC1, B2M, SLC29A4, TGFBR3, DDX56, ZNHIT3, SIGLEC1, AR, TIMP4, TNFAIP8, CLDN12, REXO1, TRMT10A, MARCHF8,
NFE2L1, PSMB1, NME6, COL6A1, MEPCE, LY9, GOT1, CPNE1, KDELR2, KPNA2, GABARAP, ITM2B, MBP, YARS2, ZPR1, DHCR7, DNAJB1, EMC6, TPCN1, BRK1, ITGA4, ZNF320, CRY2, ZNF440, IMPG2,
LRR1, ALDH3B1, CTDP1, WBP1L, SLC7A1, DEDD2, CTR9, HPS5, CMYA5, SLC37A3, CCT3, LSAMP, SFSWAP, TP53I13, FARP1, SDHC, RDH11, ZNF300, ETV3, ELK4, CARD6, SOCS4, CHAC2, MRPL43, KRTCAP3,
SLC35B1, PCNA, SUPV3L1, IFT52, MCM2, JPH1, SRSF3, CFAP263, TRIAP1, ENSA, MRPL27, TLR1, RPL10, COX7C, CALM3, ALPL, CPSF1, KCNMB3, MRPS18B, ZNF107, HOXA10, RASSF3, TICAM1, CCT5, TNFRSF10B,
AZIN1, RNF103, ZDHHC13, H1-2, OR11G2, PRMT2, ABCF3, MUC20, TNFRSF10D, FAM133B, SEZ6L2, ITPRIPL1, ZNF518A, ARHGAP29, AJM1, TOR2A, CCNK, ZC3HAV1L, METTL3, NUP42, RABL3, MAPRE1, URGCP-MRPS24, H2BC17, ABHD4,
SLC35G1, RGL2, NFIB, LEPROTL1, MTARC1, LAMP2, PTCHD1, TERF2, PNKP, CKAP4, SMN2, POP1, OSBPL2, RASEF, LRRC41, PHF23, ZC3H12A, VCL, MRPL54, SETD1A, CASP8, AREG, KLHL42, CHMP3, FKBP4,
IVNS1ABP, HVCN1, NEK2, COQ8A, LY6G6F-LY6G6D, ADAMTS15, PFKFB2, OAZ1, KSR1, ACADM, NUDT5, PLEKHN1, CHPT1, PPP1CA, SREBF1, TRIM50, FANCF, PES1, PARPBP, WASF2, FOXA1, FBRSL1, ZWINT, PNPLA8, CBR3,
ZNF284, ARID3A, PDCL, PDIA4, LYRM4, SLC22A31, EPHA2, MAST3, MRPL44, KLHL15, PERP, LRFN1, HNRNPK, CCDC14, PCSK6, PRDM10, SF3B6, AIF1L, NDUFS4, OSBPL6, LRRC3, ESAM, TBX2, ZNF100, RNF6,
VGLL4, PUS3, AIMP1, ASF1B, RPL10L, ZFAND4, FBXO5, ZNF543, RBM42, RECQL4, ZSCAN16, FREM3, COX11, MAP4K2, RAPH1, BPGM, DECR2, RNF44, SF1, USP10, RHBDF2, USP21, FSBP, CMKLR1, CSTPP1,
MAFF, MRPL32, PAGR1, ATP9B, AKAP17A, DHRS2, NECTIN3, SPTSSB, TACO1, CYRIB, TAB2, LEFTY1, SLC4A2, UTP11, PKP3, PRCP, MAGEA12, QPCTL, C6orf120, RPS29, POLDIP3, ZNF708, INSIG1, NECAP2, CRABP2,
MSMO1, PGAM1, P3H2, SMARCD2, LAMTOR3, ZNF582, LPCAT1, SPMIP4, PAPSS2, FBXW2, KLHL28, C1GALT1, CLDND1, SAT2, ORC1, ZNF433, COX10, MED31, HYAL3, ZNF365, MTAP, ZEB1, FCGBP, EYA4, FEZ2,
GATAD1, SEPTIN9, APOL6, H4C2, COXFA4, RPP14, DCBLD1, KLF11, TEFM, CTAG2, ZGRF1, AGPAT5, NDUFA2, NDRG1, RABGAP1L, MIDN, RPL36, PRRG3, USP19, PGD, SF3B5, C17orf75, SRP68, NME1, C1orf210,
STIMATE, B4GALNT3, SLC16A14, TMEM181, TTI1, ZNFX1, PTPRK, FIRRM, GLTP, CDKN1B, MALT1, SMARCE1, TIFA, KIAA0319L, ADGRE5, AHDC1, TROAP, KRTAP4-4, TTC4, GCOM1, THAP5, TMEM201, BNIP3, TEP1, GRPEL1,
CYP24A1, NELFB, TGFBRAP1, PFDN2, FRMD8, FYTTD1, RBM48, NUDT4, NDUFB10, PROB1, CMPK1, SYVN1, PTPRF, FBXO7, CISH, GTPBP1, RFC1, JMJD6, BICDL1, SUMF1, RPL4, FANCD2, KIF18B, PAFAH1B3, DCAF8,
SLC35B2, PRAG1, JMJD1C, ZKSCAN2, OR56A5, SLC10A4, SF3B2, WIPF2, SLC6A4, TBC1D8, ARPC5L, PIK3R5, NCBP2AS2, ZNF548, CCDC149, ILF2, MGAT1, TXNDC12, C17orf58, ZNF84, POLR2A, NUP35, CHD1L, FLAD1, POTEF,
CDR2, ANKRD9, CREB3, MEN1, ASAP2, USP42, ITPRIP, PLPP3, SUSD2, MYLK3, RAB3IP, TK1, TNRC6C, CCNF, TLR6, SNX12, ENSG00000282988, SAMSN1, MCMBP, MRPL12, KIFBP, SEC23A, DEGS1, CUX1, MFHAS1,
IPO4, CDR2L, CLEC2D, IL20, AP4M1, ZBTB47, DEPDC5, PFDN6, FAM53C, ZNF749, ZNF200, METTL16, KCTD3, C2CD2, HEY2, BACC1, JADE2, UHRF1, HIF1AN, TMUB1, GCNT1, PSMA7, LTBR, USP33, AFTPH,
HGH1, PTRH2, HYCC1, SMARCB1, ERMP1, CCNL2, PEX26, URGCP, RPA2, DEF6, SLC18B1, VPS28, P2RY11, IP6K2, STK40, PLA2G15, TMEM223, PIK3C2A, ZNF195, SDHA, NDUFA11, UBP1, ADAM15, CKB, PRKRIP1,
BRMS1, ZNF217, NDEL1, ZDHHC12, GTPBP2, MYO1C, PLK3, RNF123, KCTD2, MRPL10, DNAJC7, GPAM, FITM2, CEP120, ATP1B1, HSPA5, AKT3, NINJ1, SACS, SEMA7A, COPA, SNX5, SPAG17, MNX1, ZNF883,
TTC14, PIDD1, CNOT4, FHDC1, IRAK1, RXFP1, PYURF, ZNF197, MFN2, MICOS10, SLC2A1, IRF5, SKIC3, C1RL, SLC22A5, ALG5, HDGFL2, ANKRD42, CAV1, GPR156, TENT5A, BRCA2, USP51, CHAMP1, ZNF609,
DOCK6, YTHDF3, RAB20, SERTAD2, ZCCHC17, RAB34, PHF14, EIF3B, CACNA2D2, TMBIM6, FOSL1, POMT2, NFATC1, HGS, SCIMP, KANSL2, BSDC1, CPSF7, LSM1, VSIR, ZNF559-ZNF177, SETDB1, MICAL1, ARMC6, SSR1,
IL13RA1, KHDC4, DKC1, LYRM7, LTBP4, AL590132.1, ZNF623, LHFPL6, GADD45GIP1, FMNL1, CSNK2A2, B3GNT7, SFPQ, POLR1A, DEPDC7, NDUFAF4, PGAM5, TMEM41A, SALL3, PDE4A, HELZ2, PLEKHB2, TTLL4, LOXL2, CDKL5,
ZDBF2, STK36, KCTD14, TIMM23, PMPCA, RAPGEF3, BTBD1, NSL1, UTP3, XKR4, TMEM115, H2AZ1, CRK, UTP23, GCC1, C6orf47, RELT, FIGN, FKBP8, PRSS23, PDSS2, JADE3, CASP8AP2, CDK2, PCGF3,
PCDHB2, NIF3L1, TTC1, TMED10, MICAL3, LAMTOR5, DNAJC30, ZNF44, SCUBE3, CD46, AMMECR1, MAP2K7, EMB, ATOSA, ERBB3, FBXO45, PTP4A2, TEN1, RARS2, COMMD2, ZC3H11B, SACK1H, ACAT2, DONSON, ENSG00000270299,
EIF2D, ENSG00000260836, PRR12, AMD1, NDUFA10, GDF15, SHQ1, ARL6IP1, TOLLIP, TBC1D9B, MAF1, N4BP2L2, SLC39A9, EHD4, MAP3K4, GTSE1, THAP1, IARS2, CD38, NDUFA8, ZNF516, TKFC, TSPAN12, SRSF2, POMT1,
KLHL18, MT-ND6, SP6, ARHGEF2, STAG2, ZBED1, VARS1, RNF167, USP36, MOB1B, ZNF85, FOXM1, ALG12, USP53, ZNF800, NUDT8, TUBGCP2, RBM6, ZNF684, SYNGR1, PALB2, TXNRD2, POLR2C, ZNF121, PRR5,
AHNAK, TRA2B, HOXC11, IMP3, ZBTB38, CD86, GALNT3, MSN, ATP2A3, NUCB1, TP53I11, BUD23, RAP1GAP, CREBZF, DOCK8, ATF5, IL16, SOCS1, SARS2, BBS10, SDC1, COL7A1, CARD8, MRPS5, DLAT,
IRAK4, ATP6V1D, ACE2, CYREN, CTU1, BTBD2, TMEM38B, TNRC6A, AQP11, TAF7, NSUN7, LYPD3, KHDRBS1, SRP19, NUF2, NLGN2, PTCD1, ADCY10, PPP1R13B, PHF5A, PPM1B, MKKS, NRARP, ATP13A3, INCENP,
NLRP11, CNOT3, LIN28A, SEMA3D, PARP16, TLR10, SYAP1, TMEM123, SFMBT1, PABPC3, BACH1, ZWILCH, PSME2, BAG2, AMOTL1, CWC25, ARHGEF18, HRH1, VASN, MYH1, ZNF695, SGSM2, STK35, PRDM4, TLL2,
POM121C, TNFAIP3, HNRNPH1, CEP112, CHRAC1, CLP1, WDR33, CNP, LRCH4, CHCHD2, TMCO1, PEX5, HDAC2, RPL38, ZNF486, TECPR1, PLAU, TAF1B, MAN2B2, DYRK1B, KMT2E, IQGAP2, WDR76, GANAB, CHAF1A,
CHRM2, BNIP3L, B3GNT5, FXR1, FAM234A, C10orf88, UBXN11, GIT1, RPL3, DSC3, SIDT2, TCF19, TAF5L, GUCD1, ELF4, ZNF680, DDIAS, RPL37A, DPF1, RNF144A, FAM107B, DNTTIP2, LSR, ADAMTS10, MLXIP,
RETSAT, IL7R, EIF2B5, ZSWIM8, TNFRSF10A, MT-CO2, GGA3, FLII, DNAJC11, SRI, ATG5, ZBTB25, FAM163B, YWHAB, DGKA, OXA1L, KRAS, SYNGR2, GSTO2, TSC1, ZXDB, SRGN, CDT1, TBX1, FAM168A,
PDCD2L, ID3, ZIK1, JPT2, C19orf47, ZFTA, SLC12A9, TEPSIN, ACER3, DPPA4, KIF25, DHX8, JAK3, ZNF329, ADI1, OTUD4, KDM5C, CDKN3, UHRF2, GABRQ, MIB1, UNC119B, SLC44A2, PDK4, CTDSP1,
CSNK1D, ADAM17, UBE2D2, TMEM267, AGBL3, PAQR7, IER3IP1, FEM1A, ZNF678, MT-ND4L, EIF2AK1, MED4, FBXL6, CFAP298, DSC2, GOSR1, FLOT2, SETD7, RPL15, CEP19, MLLT1, POLR1E, UBA2, SNAPC5, HDAC5,
MAD2L1BP, ATAD1, SNRNP70, TMEM94, PNKD, ANAPC5, BCKDK, IGDCC3, CDC42EP3, HLA-B, CBLC, RASSF9, MED25, GCLC, ZNF81, RDX, LSM3, RANBP3, RUNX1, ISCU, CGRRF1, MECP2, PGAP6, P4HB, MED10,
SERAC1, SH2D4A, GMEB2, KLLN, PALM2AKAP2, RTL9, NXPE4, KDM3A, TTC7A, ABITRAM, TMEM243, PTPN9, MBD1, TMED7-TICAM2, VPS26A, ZC3H3, CAV2, NIBAN1, ZNF513, CYTH4, MACO1, IGFBP4, ZNF559, NT5DC2, SLC39A14,
KANSL3, PSMB6, C8orf33, FHOD1, CLINT1, ZFP1, IGF2BP3, PAICS, DPH7, GMFB, WDR82, IL6R, SH2D3A, HOXA4, RPL28, CD69, PAQR5, TMEM120B, ZNF714, CXADR, NDUFS2, RNF111, JCAD, CPTP, M6PR,
PSPC1, TPD52, TIMM50, RBM7, ZNF614, RTN4, ANXA7, NFKBIA, ACBD5, CLEC1A, BRI3BP, SFXN1, RAB11A, KCTD19, HNF1B, UBE2Q2, B4GALT1, HACL2, ENSG00000285827, RNF38, APOOL, ZNF561, RPS14, BCL2L1, TSN,
SLC35C1, CACNB3, CSF2RB, MAFK, CBX6, WDR37, PPP1R18, SHC4, MPZL2, HDGF, SLA, MSANTD3, XKR6, KLC1, BLZF1, CD200R1, MARCHF9, QTRT2, ATP5MC2, MKLN1, MAP3K11, EMG1, FGF18, TRAFD1, ZMYM5,
LSS, WDR19, LRIF1, GTPBP10, EEIG2, NUDCD1, SUMO1, DIAPH2, TXLNA, CHCHD5, CAVIN1, CDC6, IQSEC2, TSPYL4, FBXO41, IPO13, RPL27A, LRATD1, ZNF23, ZC3HAV1, PRMT1, MAPK3, GTF2E1, NR4A2, XRRA1,
TRIM11, GAS6, SASS6, ELOF1, RPF2, PGM1, DNM2, PPP1R8, NDUFA12, MDFIC, TMEM205, CTSA, HERPUD1, PPARGC1A, MAPK14, HNF4G, ELOA, AGO1, KLHL23, MANBA, RPL23A, MYT1, ESYT1, CEBPZOS, CRTC3,
SLC30A6, CCDC174, CR2, IFRD2, C3orf38, CCDC183, PSMA2, BRD2, SZRD1, EFHD1, MAP7D3, MED26, CHMP7, CIZ1, SLC39A1, TBC1D16

Targets supported by PAR-CLIP, RNA-Seq (22):
PMEPA1, S100A16, BAG3, PCBP4, PHLDA2, PHACTR2, FSCN1, ADAM19, RNF182, TOB1, RAB4A, HAS3, OPN3, FGFR1, CLDN11, GRAMD4, AP1S3, PPDPF, AHNAK2, YWHAQ, RFFL, AKAP12

Targets supported by PAR-CLIP, Western Blot (1):
- CASP3 (caspase 3)

Targets supported by PAR-CLIP, qCLASH (7):
GGNBP2, CNN2, SRRM1, SET, TXNRD1, BLTP3B, HELLS

Targets supported by RNA-Seq (118):
TMC7 GPRIN1 RAET1E XDH SUFU IL1B INSYN2B ST3GAL5 TLR4 ARHGAP12 CD96 TMEM38A QPCT TAGLN3 ABHD11 DKK2 KRT75 PLEKHG5 IGFBP6 CPED1 DOCK2 XKRX CMTM7 ABCB9 KANK2
SYT9 CSRNP1 PLCH2 PRSS3 EEF1A2 SLC27A1 ASAH2B PIWIL1 CORO2A PIK3CG ARHGAP24 SMIM29 CLIP2 HBEGF ASAH2 LPXN SEC14L2 B3GALT5 TMEM255B TM4SF19 SHROOM1 PHLDB1 RGS9 CDC42EP2 TRPM4
CYP4V2 TBXAS1 CCDC69 DNMT3B RBPJ GRK5 ARPC1A OAF TIE1 INPP4B LMNA RAC2 CCDC9B MANSC1 FMC1 FRMD5 PLPP4 PRDM8 PINK1 B3GNT3 NRG2 TRNP1 MMP1 LAT2 VSIG1
WNT7A MYH15 ITGA5 ANPEP CORO2B AGFG2 GPRC5A KIAA0513 NAV3 OR51B5 SYNGR3 CALHM2 LAT GAREM1 CHST1 APBB1 LBH SLC35E4 S100A13 COL22A1 HMGN2 STMP1 SLC37A2 ARHGDIB VIPR1
POU2F2 PLEK2 NPBWR1 FNDC10 NRROS FRMD3 ENHO STK17A MRAP2 G0S2 TRIOBP NTSR1 PLCD3 EFNB1 CD68 PDLIM7 IL37 SPNS2

Targets supported by RNA-Seq, qCLASH (2):
LHX1 MT-CO3

Targets supported by qCLASH (21):
AFG2B, AKR1B1, ANKS4B, ATIC, B4GAT1, EEF2KMT, EIF4EBP2, FTH1, HIC1, LRRK1, MT-ATP6, MT-ATP8, MT-ND1, PCSK9, PFKL, PKD1, RAD51D, RPL19, RPS6KC1, SRD5A1, THUMPD2
